Set: Hepatic Fibrosis, Congenital
Species: Homo sapiens
Database: Enrichr library DisGeNET
Set type: genes associated with a disease
Resource: https://www.disgenet.org

Genes (32):
- B9D1 (B9 domain containing 1)
- B9D2 (B9 domain containing 2)
- CC2D2A (coiled-coil and C2 domain containing 2A)
- CCN2 (cellular communication network factor 2)
- CD44 (CD44 molecule (IN blood group))
- CEP290 (centrosomal protein 290)
- CSPP1 (centrosome and spindle pole associated protein 1)
- CYP7B1 (cytochrome P450 family 7 subfamily B member 1)
- DYNC2H1 (dynein cytoplasmic 2 heavy chain 1)
- DYNC2I1 (dynein 2 intermediate chain 1)
- DYNC2I2 (dynein 2 intermediate chain 2)
- DZIP1L (DAZ interacting zinc finger protein 1 like)
- HAMP (hepcidin antimicrobial peptide)
- HJV (hemojuvelin BMP co-receptor)
- IFNL3 (interferon lambda 3)
- IFT80 (intraflagellar transport 80)
- INPP5E (inositol polyphosphate-5-phosphatase E)
- MIR15A (microRNA 15a)
- MKS1 (MKS transition zone complex subunit 1)
- MPI (mannose phosphate isomerase)
- PKHD1 (PKHD1 ciliary IPT domain containing fibrocystin/polyductin)
- PRKD1 (protein kinase D1)
- PRRT2 (proline rich transmembrane protein 2)
- RPGRIP1 (RPGR interacting protein 1)
- RPGRIP1L (RPGRIP1 like)
- TCTN2 (tectonic family member 2)
- TMEM107 (transmembrane protein 107)
- TMEM216 (transmembrane protein 216)
- TMEM231 (transmembrane protein 231)
- TMEM67 (transmembrane protein 67)
- WDPCP (WD repeat containing planar cell polarity effector)
- WDR35 (WD repeat domain 35)
